CMP-N-acetylneuraminate biosynthesis I (eukaryotes)
Mus musculus, MouseCyc, ConsensusPathDB

Genes (1):
Gne
